# Autosome Abnormalities

Organism: Homo sapiens
Source: DisGeNET, all sources
Class: Cell or Molecular Dysfunction

Score 0.3 or more (16):
- NAT1 (N-acetyltransferase 1)
- CDK6 (cyclin dependent kinase 6)
- EPAS1 (endothelial PAS domain protein 1)
- ERCC1 (ERCC excision repair 1, endonuclease non-catalytic subunit)
- GSTM1 (glutathione S-transferase mu 1)
- GSTP1 (glutathione S-transferase pi 1)
- GSTT1 (glutathione S-transferase theta 1)
- KMT2A (lysine methyltransferase 2A)
- MYCN (MYCN proto-oncogene, bHLH transcription factor)
- OGG1 (8-oxoguanine DNA glycosylase)
- SULT1A2 (sulfotransferase family 1A member 2)
- SULT1A1 (sulfotransferase family 1A member 1)
- XPC (XPC complex subunit, DNA damage recognition and repair factor)
- XRCC4 (X-ray repair cross complementing 4)
- UBE2C (ubiquitin conjugating enzyme E2 C)
- POT1 (protection of telomeres 1)

UMLS: C0004403
